Organism: Rattus norvegicus
Source: Rat Genome Database disease ontology annotations
Evidence codes: ISO sequence orthology

Genes annotated directly (5):
- Braf (B-Raf proto-oncogene, serine/threonine kinase): ISO PMID:25346165
- Fgfr1 (Fibroblast growth factor receptor 1): ISO from ClinVar PMID:19224897
- Kdm6a (lysine demethylase 6A): ISO from ClinVar PMID:27993330
- Nf1 (neurofibromin 1): ISO from ClinVar PMID:23583981
- Pik3ca (phosphatidylinositol-4,5-bisphosphate 3-kinase, catalytic subunit alpha): ISO from ClinVar PMID:17376864

Disease: dysembryoplastic neuroepithelial tumor
A rare brain tumor that occurs in children and is characterized by long-standing, intractable partial complex seizures.
Identifier: DOID:2679
Synonyms: DNET; DNT; dysembryoplastic neuroepithelial neoplasm; dysembryoplastic neuroepithelial tumour
Parent terms: is a central nervous system benign neoplasm; is a high grade glioma
